GO term: symporter activity
Species: Canis lupus familiaris
Database: Gene Ontology annotations
Description: Enables the active transport of a solute across a membrane by a mechanism whereby two or more species are transported together in the same direction in a tightly coupled process not directly linked to a form of energy other than chemiosmotic energy.
Identifier: GO:0015293
Parent terms: is a secondary active transmembrane transporter activity
Child terms with annotated genes: solute:monoatomic cation symporter activity (96)
Aspect: molecular function
Evidence codes: IEA electronic annotation

Genes annotated directly: enables, IEA (22):
- SLC10A7 (solute carrier family 10 member 7)
- SLC1A3 (solute carrier family 1 member 3)
- SLC5A6 (solute carrier family 5 member 6)
- SLC5A5 (solute carrier family 5 member 5)
- MFSD12 (major facilitator superfamily domain containing 12)
- MFSD2A (MFSD2 lysolipid transporter A, lysophospholipid)
- SLC46A1 (solute carrier family 46 member 1)
- SLC1A6 (solute carrier family 1 member 6)
- SLC4A4 (solute carrier family 4 member 4)
- SLC1A5 (solute carrier family 1 member 5)
- LOC610803 (Uncharacterized LOC610803)
- SLC16A7 (solute carrier family 16 member 7)
- SLC1A2 (solute carrier family 1 member 2)
- SLC1A4 (solute carrier family 1 member 4)
- SLC5A12 (solute carrier family 5 member 12)
- A0A8I3MH62
- A0A8I3MH80
- SLC1A1 (solute carrier family 1 member 1)
- SLC28A3 (solute carrier family 28 member 3)
- SLC5A8 (solute carrier family 5 member 8)
- SLC1A7 (solute carrier family 1 member 7)
- MFSD2B (MFSD2 lysolipid transporter B, sphingolipid)

Further genes annotated to more specific terms (81):
LOC100686848, LOC119866851, LOC607647, SLC10A1, SLC10A2, SLC10A3, SLC10A4, SLC10A6, SLC11A2, SLC12A1, SLC12A2, SLC12A3, SLC12A4, SLC12A5, SLC12A6, SLC12A7, SLC12A8, SLC12A9, SLC13A1, SLC13A2, SLC13A3, SLC13A4, SLC13A5, SLC15A1, SLC15A2,
SLC16A3, SLC18A1, SLC18A2, SLC20A1, SLC23A1, SLC25A18, SLC29A1, SLC2A13, SLC34A1, SLC34A2, SLC34A3, SLC36A1, SLC36A2, SLC38A2, SLC38A4, SLC38A7, SLC39A10, SLC39A12, SLC39A14, SLC39A4, SLC39A5, SLC39A6, SLC39A8, SLC45A1, SLC45A2,
SLC45A3, SLC45A4, SLC4A10, SLC4A5, SLC4A7, SLC4A8, SLC4A9, SLC5A1, SLC5A10, SLC5A11, SLC5A2, SLC5A3, SLC5A4, SLC5A7, SLC5A9, SLC6A1, SLC6A11, SLC6A12, SLC6A13, SLC6A14, SLC6A15, SLC6A18, SLC6A2, SLC6A20, SLC6A3,
SLC6A4, SLC6A5, SLC6A6, SLC6A7, SLC6A8, SLC6A9
